Organism: Sus scrofa
Source: Gene Ontology annotations
Aspect: biological process
Evidence codes: IBA biological aspect of ancestor; IEA electronic annotation

Genes annotated directly (5):
- DCTPP1 (dCTP pyrophosphatase 1): involved in, IEA
- ENPP1 (ectonucleotide pyrophosphatase/phosphodiesterase 1): involved in, IBA; IEA
- ENPP3 (ectonucleotide pyrophosphatase/phosphodiesterase 3): involved in, IBA; IEA
- ITPA (inosine triphosphatase): involved in, IEA
- SMPDL3A (sphingomyelin phosphodiesterase acid like 3A): involved in, IEA

Further genes annotated to more specific terms (1):
- ENTPD7 (ectonucleoside triphosphate diphosphohydrolase 7)

GO term: nucleoside triphosphate catabolic process
The chemical reactions and pathways resulting in the breakdown of a nucleoside triphosphate, a compound consisting of a nucleobase linked to a deoxyribose or ribose sugar esterified with triphosphate on the sugar.
Identifier: GO:0009143
Synonyms: nucleoside triphosphate breakdown; nucleoside triphosphate catabolism; nucleoside triphosphate degradation
Parent terms: is a catabolic process; is a nucleoside triphosphate metabolic process
Child terms with annotated genes: CTP catabolic process (1); UTP catabolic process (1)
